# Ttll7

Organism: Mus musculus
Source: miEAA, miRTarBase mature

microRNAs (8):
mmu-miR-1192, mmu-miR-1903, mmu-miR-369-3p, mmu-miR-374b-5p, mmu-miR-466b-3p, mmu-miR-466c-3p, mmu-miR-466p-3p, mmu-miR-495-3p
